Gene set: PMC6616130-Table 5.xlsx-Up hypermethilated-Both
Species: Homo sapiens
Database: Enrichr library Rummagene signatures
Study: PMC6616130
Set type: gene sets mined from supplementary tables of open-access papers
Resource: https://rummagene.com/

Labelled up (88):
- ALPK1 (alpha kinase 1)
- AQP11 (aquaporin 11)
- ATF6 (activating transcription factor 6)
- ATP2B2 (ATPase plasma membrane Ca2+ transporting 2)
- AXIN1 (axin 1)
- BMPER (BMP binding endothelial regulator)
- BRSK2 (BR serine/threonine kinase 2)
- CACNA1H (calcium voltage-gated channel subunit alpha1 H)
- CAV3 (caveolin 3)
- CCDC134 (coiled-coil domain containing 134)
- CDS2 (CDP-diacylglycerol synthase 2)
- CERS2 (ceramide synthase 2)
- CFAP77 (cilia and flagella associated protein 77)
- CFL2 (cofilin 2)
- CHRNB1 (cholinergic receptor nicotinic beta 1 subunit)
- CLDN7 (claudin 7)
- CNTN5 (contactin 5)
- COL11A2 (collagen type XI alpha 2 chain)
- COL16A1 (collagen type XVI alpha 1 chain)
- CREBZF (CREB/ATF bZIP transcription factor)
- CYB5R4 (cytochrome b5 reductase 4)
- DIP2C (DIP2 acetate--CoA ligase C (putative))
- DPYSL2 (dihydropyrimidinase like 2)
- DUSP6 (dual specificity phosphatase 6)
- EXT1 (exostosin glycosyltransferase 1)
- FAM20C (FAM20C golgi associated secretory pathway kinase)
- FAM78B (family with sequence similarity 78 member B)
- FMO1 (flavin containing dimethylaniline monoxygenase 1)
- FRMD5 (FERM domain containing 5)
- GAP43 (growth associated protein 43)
- GCNT2 (glucosaminyl (N-acetyl) transferase 2 (I blood group))
- GNG7 (G protein subunit gamma 7)
- GOLGA3 (golgin A3)
- GPATCH3 (G-patch domain containing 3)
- GRK5 (G protein-coupled receptor kinase 5)
- HDAC7 (histone deacetylase 7)
- HNRNPL (heterogeneous nuclear ribonucleoprotein L)
- HP1BP3 (heterochromatin protein 1 binding protein 3)
- IGF2BP2 (insulin like growth factor 2 mRNA binding protein 2)
- JOSD2 (Josephin domain containing 2)
- KIF16B (kinesin family member 16B)
- LMNB1 (lamin B1)
- LPIN1 (lipin 1)
- MACROD1 (mono-ADP ribosylhydrolase 1)
- MCC (MCC regulator of Wnt signaling pathway)
- METTL15 (methyltransferase 15, mitochondrial 12S rRNA N4-cytidine)
- METTL15P1 (methyltransferase like 15 pseudogene 1)
- MRPS16 (mitochondrial ribosomal protein S16)
- NFATC1 (nuclear factor of activated T cells 1)
- NUDT16L1 (nudix hydrolase 16 like 1)
- PATJ (PATJ crumbs cell polarity complex component)
- PCSK6 (proprotein convertase subtilisin/kexin type 6)
- PDZD2 (PDZ domain containing 2)
- PISD (phosphatidylserine decarboxylase)
- POLR1C (RNA polymerase I and III subunit C)
- POU6F2 (POU class 6 homeobox 2)
- PPM1K (protein phosphatase, Mg2+/Mn2+ dependent 1K)
- PRPH2 (peripherin 2)
- PRRC2A (proline rich coiled-coil 2A)
- PRUNE2 (prune homolog 2 with BCH domain)
- PTGER1 (prostaglandin E receptor 1)
- PTK7 (protein tyrosine kinase 7 (inactive))
- RERE (arginine-glutamic acid dipeptide repeats)
- RHBDD2 (rhomboid domain containing 2)
- RIMBP2 (RIMS binding protein 2)
- ROPN1L (rhophilin associated tail protein 1 like)
- RPH3A (rabphilin 3A)
- RPS27L (ribosomal protein S27 like)
- SDK1 (sidekick cell adhesion molecule 1)
- SEZ6 (seizure related 6 homolog)
- SLC35G1 (solute carrier family 35 member G1)
- SLC38A4 (solute carrier family 38 member 4)
- SMIM5 (small integral membrane protein 5)
- SND1 (staphylococcal nuclease and tudor domain containing 1)
- SPATA13 (spermatogenesis associated 13)
- SPOCK1 (SPARC (osteonectin), cwcv and kazal like domains proteoglycan 1)
- TET1 (tet methylcytosine dioxygenase 1)
- TRIM31 (tripartite motif containing 31)
- TSLIG1 (tRNA splicing ligase complex subunit 1)
- UNC79 (unc-79 subunit of NALCN channel complex)
- WNT3 (Wnt family member 3)
- WWOX (WW domain containing oxidoreductase)
- YJEFN3 (YjeF N-terminal domain containing 3)
- YWHAZ (tyrosine 3-monooxygenase/tryptophan 5-monooxygenase activation protein zeta)
- ZNF124 (zinc finger protein 124)
- ZNF136 (zinc finger protein 136)
- ZNF516 (zinc finger protein 516)
- ZNF670 (zinc finger protein 670)
